# MP:0005405 axon degeneration

Organism: Mus musculus
Source: Enrichr library MGI Mammalian Phenotype 2017
Set type: genes associated with a phenotype

Genes (52):
Galc Opa3 Clp1 Slc12a6 Epm2a Hsd17b4 Lrsam1 Abcd1 Chp1 Nefh Slc9a1 Scn8a Als2 Tbce Zfp106 Dst Psap Gars1 Spg7 Stmn1 Aspa Afg3l2 Clcn2 Cntf Stxbp1
Clcn1 Nmnat2 Cisd2 Kcnj10 Uchl1 Plp1 Mtmr2 Kif1a Sacs Slc33a1 Vegfa Reep1 Mag Pmp22 Klc1 Sod2 Nefm Zfyve26 Rab18 Nkx6-2 Abcd2 Vapb Lpin1 Lynx1 Cln8
Cnp Pla2g6
